EVC2 (Homo sapiens): relations recorded in MSigDB transcription factor motif sets

EVC2 has its expression controlled by ELK1; MAZ; MYC; ZEB1.